# cardiolipin biosynthetic process

Organism: Candida tropicalis MYA-3404
Source: Gene Ontology annotations
Aspect: biological process
Evidence codes: IEA electronic annotation

The chemical reactions and pathways resulting in the formation of cardiolipin, 1,3-bis(3-phosphatidyl)glycerol.

Genes annotated directly (1):
- PEL1 (CDP-diacylglycerol--glycerol-3-phosphate 3-phosphatidyltransferase): acts upstream of or within, IEA

Identifier: GO:0032049
Parent terms: is a phosphatidylglycerol biosynthetic process; is a cardiolipin metabolic process
